Organism: Homo sapiens
Source: Orphanet rare diseases and associated genes

Associated genes (1):
- PTCH1 (patched 1): role in the phenotype, PMID:30936464

Disease: Schilbach-Rott syndrome
Schilbach-Rott syndrome (SRS) is an autosomal dominant dysmorphic disorder that is characterized by dysmorphic facies with hypotelorism, blepharophimosis, and cleft palate, and the frequent occurrence of hypospadias in males.
Identifier: ORPHA:2353
Parent terms: is a Multiple congenital anomalies/dysmorphic syndrome without intellectual disability; is a Syndromic urogenital tract malformation; is a Genetic multiple congenital anomalies/dysmorphic syndrome without intellectual disability
